Organism: Saccharomyces cerevisiae S288C
Source: Saccharomyces Genome Database phenotype annotations

Genes whose perturbation gives this phenotype (1):
- ARO4 (3-deoxy-7-phosphoheptulonate synthase ARO4): unspecified, classical genetics, growth inhibited by phenylalanine PMID:4599255

Phenotype: resistance to chemicals: decreased (phenylalanine)
Parent terms: is a resistance to chemicals: decreased
